GO Molecular Function Annotations 2023
Organism: Homo sapiens
Source: Harmonizome
curated annotations of genes with molecular functions

## acetolactate synthase activity
Genes: HACL2

## acireductone dioxygenase [iron(II)-requiring] activity
Catalysis of the reaction: 1,2-dihydroxy-5-(methylthio)pent-1-en-3-one + O(2) = 4-methylthio-2-oxobutanoate + formate + H(+). (Gene Ontology, GO_0010309)
Genes: ADI1

## interleukin-16 receptor activity
Genes: CD4

## tRNA (adenine) methyltransferase activity
Catalysis of the reaction: S-adenosyl-L-methionine + tRNA = S-adenosyl-L-homocysteine + tRNA containing methyladenine. (Gene Ontology, GO_0016426)
Genes: TRMO, TRMT10C, TRMT61B

## 2-hydroxy-3-methylhexadecanoyl-CoA lyase activity
Genes: HACL1

## nitrite reductase (NO-forming) activity
Genes: CBS, CYB5B, CYB5R3, MTARC1

## peptidyl-proline 3-dioxygenase activity
Catalysis of the reaction: peptidyl L-proline + 2-oxoglutarate + O2 = peptidyl trans-3-hydroxy-L-proline + succinate + CO2. (Gene Ontology, GO_0031544)
Genes: OGFOD1, P3H1, P3H2, P3H3

## protein C-terminal leucine carboxyl O-methyltransferase activity
Genes: LCMT1

## folate reductase activity
Genes: DHFR2

## beta-1,4-mannosyltransferase activity
Catalysis of the transfer of a mannose residue to an oligosaccharide, forming a beta-(1->4) linkage. (Gene Ontology, GO_0019187)
Genes: ALG1

## succinate-CoA ligase (ADP-forming) activity
Catalysis of the reaction: ATP + succinate + CoA = ADP + succinyl-CoA + phosphate. (Gene Ontology, GO_0004775)
Genes: SUCLA2, SUCLG1, SUCLG2

## ganglioside GM1 binding
Genes: EPDR1, PSAP, RTN4R

## telomerase activity
Catalysis of the reaction: deoxynucleoside triphosphate + DNA(n) = diphosphate + DNA(n+1). Catalyzes extension of the 3'- end of a DNA strand by one deoxynucleotide at a time using an internal RNA template that encodes the telomeric repeat sequence. (Gene Ontology, GO_0003720)
Genes: DKC1, PTEN, PTGES3, TERF1, TERF2, TERT

## neuromedin B receptor binding
Interacting selectively and non-covalently with a neuromedin B receptor. (Gene Ontology, GO_0031710)
Genes: NMB

## N6-isopentenyladenosine methylthiotransferase activity
Genes: CDK5RAP1

## aldehyde oxidase activity
Catalysis of the reaction: an aldehyde + H2O + O2 = a carboxylic acid + hydrogen peroxide. (Gene Ontology, GO_0004031)
Genes: ADH7, AOX1, FMO5

## C-4 methylsterol oxidase activity
Catalysis of the reaction: 4,4-dimethyl-5-alpha-cholesta-8,24-dien-3-beta-ol + NAD(P)H + H(+) + O2 = 4-beta-hydroxymethyl-4-alpha-methyl-5-alpha-cholesta-8,24-dien-3-beta-ol + NAD(P)+ + H2O. (Gene Ontology, GO_0000254)
Genes: CH25H, FAXDC2, MSMO1

## NEDD8 ligase activity
Genes: MDM2, RBX1, RNF7

## testosterone 16-alpha-hydroxylase activity
Genes: CYP2B6

## tRNA-specific adenosine-34 deaminase activity
Genes: ADAT2, ADAT3

## amino acid:proton symporter activity
Catalysis of the transfer of a solute or solutes from one side of a membrane to the other according to the reaction: amino acid(out) + H+(out) = amino acid(in) + H+(in). (Gene Ontology, GO_0005280)
Genes: SLC25A18, SLC25A22, SLC32A1, SLC36A1, SLC36A2, SLC36A3

## methanethiol oxidase activity
Genes: SELENBP1

## cysteine-S-conjugate N-acetyltransferase activity
Catalysis of the reaction: S-substituted L-cysteine + acetyl-CoA = S-substituted N-acetyl-L-cysteine + CoA + H(+). (Gene Ontology, GO_0047198)
Genes: NAT8

## amylin receptor activity
Genes: CALCR, RAMP1, RAMP2, RAMP3

## uniporter activity
Catalysis of the transport of a single molecular species across a membrane; transport is independent of the movement of any other molecular species. (Gene Ontology, GO_0015292)
Genes: MCU, SLC16A12

## Rho GDP-dissociation inhibitor activity
Prevents the dissociation of GDP from the small GTPase Rho, thereby preventing GTP from binding. (Gene Ontology, GO_0005094)
Genes: ARHGDIA, ARHGDIB, ARHGDIG

## ghrelin receptor binding
Interacting selectively and non-covalently with a ghrelin receptor. (Gene Ontology, GO_0031768)
Genes: GHRL

## dolichyl pyrophosphate Glc1Man9GlcNAc2 alpha-1,3-glucosyltransferase activity
Genes: ALG8

## alpha-1,2-mannosyltransferase activity
Catalysis of the transfer of a mannose residue to an oligosaccharide, forming an alpha-(1->2) linkage. (Gene Ontology, GO_0000026)
Genes: ALG11, ALG9, PIGB, PIGZ

## neurotrophin TRKC receptor binding
Genes: EFNA5

